Organism: Mus musculus
Source: MSigDB 2026.2.Mm, Mammalian Phenotype Ontology

Members (5):
Rhpn1, Bcl2, Col4a4, Col4a5, Cd151

Set: MP_RENAL_GLOMERULAR_SYNECHIA
presence of adhesions (synechiae) between the Bowman's capsule and the glomerular tuft; may develop when areas of glomerular capillary basement membrane denuded of visceral epithelial cells come in contact with the parietal epithelium of Bowman's capsule
Exact source: MP:0011483
